decreased RNA level during meiosis II
Schizosaccharomyces pombe, PomBase single-locus phenotype annotations

A cell phenotype in which the amount of RNA measured in a cell is lower than normal during the second meiotic nuclear division. Total RNA or a specific RNA may be affected.

Identifier: FYPO:0008141
Synonyms: decreased RNA level during second meiotic nuclear division; decreased transcript level during meiosis II; reduced RNA level during meiosis II
Parent terms: is a decreased RNA level during meiosis

Genes whose perturbation gives this phenotype (1):
- mei4 (DNA-binding forkhead transcription factor, meiotic Mei4): mei4delta (deletion, transcript expression level) PMID:16272747
